regulation of short-term neuronal synaptic plasticity
Gallus gallus, Gene Ontology annotations

A process that modulates short-term neuronal synaptic plasticity, the ability of neuronal synapses to change in the short-term as circumstances require. Short-term neuronal synaptic plasticity generally involves increasing or decreasing synaptic sensitivity.

Identifier: GO:0048172
Parent terms: is a regulation of neuronal synaptic plasticity
Child terms with annotated genes: negative regulation of short-term neuronal synaptic plasticity (1)
Aspect: biological process
Evidence codes: IBA biological aspect of ancestor; IEA electronic annotation

Genes annotated directly (3):
- SHISA6 (shisa family member 6): involved in, IBA
- SHISA8 (shisa family member 8): involved in, IBA
- SHISA9 (shisa family member 9): involved in, IBA; IEA

Genes annotated directly: involved in, IEA (4):
RAB3A, SLC4A10, SLC8A2, SYNGR1

Further genes annotated to more specific terms (1):
- SYT4 (synaptotagmin 4)
